immunodeficiency 80
Danio rerio, Alliance of Genome Resources disease annotations

A primary immunodeficiency disease that is characterized by variable manifestations and that has material basis in compound heterozygous mutation in the MCM10 gene on chromosome 10p13.

Identifier: DOID:0061051
Synonyms: IMD80; immunodeficiency 80 with or without cautosomal recessive inheritancediomyopathy; immunodeficiency-80 with or without congenital cardiomyopathy; MCM10 deficiency
Parent terms: is a autosomal recessive disease; is a primary immunodeficiency disease
Evidence codes: IEA electronic annotation

Associated genes (1):
- mcm10 (minichromosome maintenance 10 replication initiation factor): implicated via orthology, IEA based on MCM10 (Hsa)
